# DCAF16

Organism: Homo sapiens
Source: Enrichr library BioPlex 2017
Set type: proteins that physically interact with the named protein or belong to its complex
Resource: http://bioplex.hms.harvard.edu/

Genes (15):
ARHGAP19, BMP4, C5orf24, CSNK1G2, DEF6, FGL1, RBPJ, SFRP4, TCEANC2, TGIF2LY, TRIM41, TULP3, TXNIP, ZBTB44, ZNF414
